Stress-activated protein kinase 2b (p38 beta)
Therapeutic Target Database, clinical trial target

Gene: MAPK11
Synonyms: Stress-activated protein kinase-2; SAPK2b; SAPK2; PRKM11; P38b; P38-2; P38 Mitogen-activated protein kinase beta; Mitogen-activated protein kinase p38 beta; Mitogen-activated protein kinase 11; MAPK 11; MAP kinase p38 beta; MAP kinase 11
Class: Kinase
EC number: EC 2.7.11.24
Function: MAPK11 is one of the four p38 MAPKs which play an important role in the cascades of cellular responses evoked by extracellular stimuli such as proinflammatory cytokines or physical stress leading to direct activation of transcription factors. Accordingly, p38 MAPKs phosphorylate a broad range of proteins and it has been estimated that they may have approximately 200 to 300 substrates each. MAPK11 functions are mostly redundant with those of MAPK14. Some of the targets are downstream kinases which are activated through phosphorylation and further phosphorylate additional targets. RPS6KA5/MSK1 and RPS6KA4/MSK2 can directly phosphorylate and activate transcription factors such as CREB1, ATF1, the NF-kappa-B isoform RELA/NFKB3, STAT1 and STAT3, but can also phosphorylate histone H3 and the nucleosomal protein HMGN1. RPS6KA5/MSK1 and RPS6KA4/MSK2 play important roles in the rapid induction of immediate-early genes in response to stress or mitogenic stimuli, either by inducing chromatin remodeling or by recruiting the transcription machinery. On the other hand, two other kinase targets, MAPKAPK2/MK2 and MAPKAPK3/MK3, participate in the control of gene expression mostly at the post-transcriptional level, by phosphorylating ZFP36 (tristetraprolin) and ELAVL1, and by regulating EEF2K, which is important for the elongation of mRNA during translation. MKNK1/MNK1 and MKNK2/MNK2, two other kinases activated by p38 MAPKs, regulate protein synthesis by phosphorylating the initiation factor EIF4E2. In the cytoplasm, the p38 MAPK pathway is an important regulator of protein turnover. For example, CFLAR is an inhibitor of TNF-induced apoptosis whose proteasome-mediated degradation is regulated by p38 MAPK phosphorylation. Ectodomain shedding of transmembrane proteins is regulated by p38 MAPKs as well. In response to inflammatory stimuli, p38 MAPKs phosphorylate the membrane-associated metalloprotease ADAM17. Such phosphorylation is required for ADAM17-mediated ectodomain shedding of TGF-alpha family ligands, which results in the activation of EGFR signaling and cell proliferation. Additional examples of p38 MAPK substrates are the FGFR1. FGFR1 can be translocated from the extracellular space into the cytosol and nucleus of target cells, and regulates processes such as rRNA synthesis and cell growth. FGFR1 translocation requires p38 MAPK activation. In the nucleus, many transcription factors are phosphorylated and activated by p38 MAPKs in response to different stimuli. Classical examples include ATF1, ATF2, ATF6, ELK1, PTPRH, DDIT3, TP53/p53 and MEF2C and MEF2A. The p38 MAPKs are emerging as important modulators of gene expression by regulating chromatin modifiers and remodelers. The promoters of several genes involved in the inflammatory response, such as IL6, IL8 and IL12B, display a p38 MAPK-dependent enrichment of histone H3 phosphorylation on 'Ser-10' (H3S10ph) in LPS-stimulated myeloid cells. This phosphorylation enhances the accessibility of the cryptic NF-kappa-B-binding sites marking promoters for increased NF-kappa-B recruitment. Serine/threonine kinase which acts as an essential component of the MAP kinase signal transduction pathway.

Drugs by highest clinical status
Phase 2: VX-745 (inhibitor)
Discontinued in Phase 1: SB 235699 (inhibitor)
Investigative: RWJ-68354 (inhibitor); ML-3375 (inhibitor); ML-3403 (inhibitor); L-779450 (inhibitor); ML-3163 (inhibitor); KT-5720 (inhibitor); STAUROSPORINONE (inhibitor); Ro31-8220 (inhibitor); KN-62 (inhibitor); CI-1040 (inhibitor); 4,5,6,7-tetrabromo-1H-benzo[d][1,2,3]triazole (inhibitor); Bisindolylmaleimide-I (inhibitor); RO-316233 (inhibitor)
